ADH4
Homo sapiens, Harmonizome dataset Pathway Commons Protein-Protein Interactions

alcohol dehydrogenase 4 (class II), pi polypeptide. This gene encodes class II alcohol dehydrogenase 4 pi subunit, which is a member of the alcohol dehydrogenase family. Members of this enzyme family metabolize a wide variety of substrates, including ethanol, retinol, other aliphatic alcohols, hydroxysteroids, and lipid peroxidation products. Class II alcohol dehydrogenase is a homodimer composed of 2 pi subunits. It exhibits a high activity for oxidation of long-chain aliphatic alcohols and aromatic alcohols and is less sensitive to pyrazole. This gene is localized to chromosome 4 in the cluster of alcohol dehydrogenase genes. [provided by RefSeq, Jul 2008] (NCBI Entrez Gene Database, 127)

Link: http://www.ncbi.nlm.nih.gov/gene/127
Set type: interacting protein
Association: protein-protein associations from low-throughput or high-throughput protein-protein interaction data
Measurement: association by data aggregation

Genes (5):
- APP (amyloid beta precursor protein)
- HNF1A (HNF1 homeobox A)
- RPL35 (ribosomal protein L35)
- UBC (ubiquitin C)
- YWHAE (tyrosine 3-monooxygenase/tryptophan 5-monooxygenase activation protein epsilon)
